primordial dwarfism-immunodeficiency-lipodystrophy syndrome
Homo sapiens, GenCC gene-disease validity submissions

Identifier: MONDO:0859276

Genes (1):
- PRIM1 (DNA primase subunit 1): limited (autosomal recessive, Ambry Genetics); moderate (autosomal recessive, ClinGen) PMID:3061469 PMID:24043831; limited (unknown, Labcorp Genetics (formerly Invitae)) PMID:33060134; strong (autosomal recessive, PanelApp Australia) PMID:33060134; 2 more
